iModulon: MalT
Species: Escherichia coli K-12
Database: iModulonDB, PRECISE 278
Regulator: MalT
Function: Maltose catabolism
Category: Carbon Source Utilization
Method: independent component analysis of RNA-seq profiles; genes with weights of opposite sign move in opposite directions

Genes (9):
- lamB (maltose outer membrane channel/phage lambda receptor protein): weight +0.349
- malK (maltose ABC transporter ATP binding subunit): weight +0.341
- malE (maltose ABC transporter periplasmic binding protein): weight +0.306
- malM (maltose regulon periplasmic protein): weight +0.289
- malG (maltose ABC transporter membrane subunit MalG): weight +0.217
- malF (maltose ABC transporter membrane subunit MalF): weight +0.213
- malP (maltodextrin phosphorylase): weight +0.146
- malT (DNA-binding transcriptional activator MalT): weight +0.135
- malQ (4-alpha-glucanotransferase): weight +0.118
